open tracheal system development (GO:0007424)
Drosophila melanogaster, FlyEnrichr library GO Biological Process 2018

Set type: genes annotated to a Gene Ontology biological process

Genes (140):
Abd-B AdamTS-A aft Akt aPKC apt arm awd baz bnl bs Btk btl Cad88C Cad96Cb Cdc42 Cdk4 Chc cnk colt conv crim csw ct cv-c
DAAM dap dia Delta dome dpp dpy dysf Egfr elB esg gammaCOP Hakai hb hh hid hop Hr78 hry Hs2st Hs6st Hsp60C if InR jing
kkv kni knk knrl ksr kug Lac LanA lolal Mad mbf1 mbo Mhc Mipp1 Mmp1 Mmp2 Mrtf mys N Nach noc nrv2 Nsf2 par-6 peb
Pgant35A pio pnt ppk11 ppk19 ppk28 Pten Ptp10D Ptp4E put pyd RasGAP1 rho Rho1 rib robo1 robo2 rtv ru S salm scb Sdc seq serp
sfl sgl Shc shg shi shot sinu sli Sos spi sr Src42A Src64B Stam Stat92E stg stumps sty thr Timp trh Tsc1 TSG101 ttk Ubx
unpg vari Vav verm Vha13 Vha26 vri vvl wal wat Wnt2 wts wun wus Zyx
